GO term: aldehyde dehydrogenase (NAD+) activity
Species: Caenorhabditis elegans
Database: Gene Ontology annotations
Description: Catalysis of the reaction: an aldehyde + H2O + NAD+ = a carboxylate + 2 H+ + NADH.
Identifier: GO:0004029
Parent terms: is a aldehyde dehydrogenase [NAD(P)+] activity
Child terms with annotated genes: L-glutamate gamma-semialdehyde dehydrogenase (NAD+) activity (1); succinate-semialdehyde dehydrogenase (NAD+) activity (1); aminobutyraldehyde dehydrogenase (NAD+) activity (2); 4-trimethylammoniobutyraldehyde dehydrogenase (NAD+) activity (2)
Aspect: molecular function
Evidence codes: IBA biological aspect of ancestor; IEA electronic annotation; ISS sequence or structural similarity

Genes annotated directly (4):
- alh-11 (Aldehyde dehydrogenase domain-containing protein): enables, IEA
- alh-12 (Aldehyde dehydrogenase domain-containing protein): enables, IEA
- alh-2 (Aldehyde dehydrogenase domain-containing protein): enables, IBA; IEA
- alh-9 (Putative aldehyde dehydrogenase family 7 member A1 homolog): enables, IEA; ISS

Genes annotated directly: enables, IBA (4):
- alh-5 (Aldehyde dehydrogenase)
- alh-1 (Aldehyde dehydrogenase domain-containing protein;aldehyde dehydrogenase (NAD(+)))
- alh-3 (10-formyltetrahydrofolate dehydrogenase)
- alh-4 (Aldehyde dehydrogenase)

Further genes annotated to more specific terms (2):
alh-7 alh-6
